ALG8 (Homo sapiens): relations recorded in curated interaction databases

ALG8 interacts with ALDH1A1 (BioGRID) [PMID 33961781]; ALG6 (BioGRID) [PMID 33961781]; APLNR (IntAct/BioGRID) [PMID 28514442]; ATP1A3 (BioGRID) [PMID 33961781]; ATP2A3 (BioGRID) [PMID 33961781]; ATP2B2 (IntAct/BioGRID) [PMID 28514442]; BIK (IntAct/BioGRID) [PMID 32296183]; CCDC107 (IntAct/BioGRID) [PMID 28514442, 33961781]; CCDC47 (BioGRID) [PMID 35271311]; CD79B (IntAct/BioGRID) [PMID 28514442]; CHRM4 (IntAct/BioGRID) [PMID 28514442]; CHRNA4 (BioGRID) [PMID 33961781]; CLRN1 (IntAct/BioGRID) [PMID 32296183]; CMTM5 (BioGRID) [PMID 33961781]; CREB3 (IntAct/BioGRID) [PMID 25910212]; CREB3L1 (IntAct/BioGRID) [PMID 32296183]; CRELD1 (BioGRID) [PMID 33961781]; CYB5R3 (IntAct/BioGRID) [PMID 32296183]; DPEP1 (IntAct/BioGRID) [PMID 28514442, 33961781]; FAM209A (IntAct/BioGRID) [PMID 32296183]; GPR17 (BioGRID) [PMID 33961781]; GPR52 (IntAct/BioGRID) [PMID 26186194, 28514442]; GPX8 (IntAct/BioGRID) [PMID 32296183]; HNF4A (BIND) [PMID 14988562]; HTR2C (IntAct/BioGRID) [PMID 28514442].
ALG8 interacts with HTR3A (IntAct/BioGRID) [PMID 28514442, 33961781]; KDELR3 (IntAct/BioGRID) [PMID 28514442, 33961781]; LMNA (BioGRID) [PMID 24623722]; MFSD6 (IntAct/BioGRID) [PMID 32296183]; NAE1 (IntAct/BioGRID) [PMID 21988832]; NTSR1 (BioGRID) [PMID 33961781]; NXF1 (BioGRID) [PMID 22658674]; PBXIP1 (BioGRID) [PMID 33961781]; RPN2 (IntAct/BioGRID) [PMID 28514442]; RPS6KA5 (IntAct/BioGRID) [PMID 21988832]; SAR1A (IntAct/BioGRID) [PMID 32296183]; SCN3B (IntAct/BioGRID) [PMID 28514442, 33961781]; SLC18A1 (IntAct/BioGRID) [PMID 28514442]; SLC22A4 (BioGRID) [PMID 33961781]; SLC22A9 (IntAct/BioGRID) [PMID 28514442]; SLC28A2 (BioGRID) [PMID 33961781]; SLC2A12 (IntAct/BioGRID) [PMID 28514442]; SLC39A4 (IntAct/BioGRID) [PMID 26186194, 28514442]; SLC6A15 (IntAct/BioGRID) [PMID 28514442]; TIGAR (BioGRID) [PMID 33961781]; TM2D2 (IntAct/BioGRID) [PMID 28514442]; TRIM25 (BioGRID) [PMID 29117863]; TSPAN5 (IntAct/BioGRID) [PMID 26186194, 28514442]; TTYH1 (BioGRID) [PMID 33961781]; UBAC1 (IntAct) [PMID 31413325].
ALG8 interacts with UPK1A (IntAct/BioGRID) [PMID 28514442]; VIPR2 (IntAct/BioGRID) [PMID 28514442]; VNN2 (IntAct/BioGRID) [PMID 28514442]; YIPF3 (IntAct/BioGRID) [PMID 28514442].